fatty acyl-[ACP] hydrolase activity
Gallus gallus, Gene Ontology annotations

Catalysis of the reaction: a fatty acyl-[ACP] + H2O = a fatty acid + H+ + holo-[acyl-carrier protein].

Identifier: GO:0016297
Synonyms: acyl-[acyl-carrier protein] hydrolase activity; acyl-[acyl-carrier-protein] hydrolase activity; acyl-ACP hydrolase activity; acyl-ACP thioesterase activity
Parent terms: is a thiolester hydrolase activity
Aspect: molecular function
Evidence codes: IEA electronic annotation

Genes annotated directly (2):
- FASN (fatty acid synthase): enables, IEA
- OLAH (oleoyl-ACP hydrolase): enables, IEA
